long-chain fatty acyl-CoA hydrolase activity
Macaca mulatta, Gene Ontology annotations

Catalysis of the reaction: a long-chain fatty acyl-CoA + H2O = a long-chain fatty acid + CoA + H+. A long-chain fatty acid has an aliphatic tail containing 13 to 22 carbons.

Identifier: GO:0052816
Parent terms: is a fatty acyl-CoA hydrolase activity
Aspect: molecular function
Evidence codes: IBA biological aspect of ancestor; IEA electronic annotation

Genes annotated directly (4):
- ACOT11 (acyl-CoA thioesterase 11): enables, IBA
- ACOT7 (acyl-CoA thioesterase 7): enables, IBA; IEA
- PLA2G6 (phospholipase A2 group VI): enables, IBA; IEA
- THEM4 (thioesterase superfamily member 4): enables, IEA; IBA

Genes annotated directly: enables, IEA (7):
- ACOT8 (acyl-CoA thioesterase 8)
- BAAT (bile acid-CoA:amino acid N-acyltransferase)
- CLN5 (CLN5 lysosomal BMP synthase)
- DESI1 (desumoylating isopeptidase 1)
- DESI2 (desumoylating isopeptidase 2)
- HADHA (hydroxyacyl-CoA dehydrogenase trifunctional multienzyme complex subunit alpha)
- MBLAC2 (metallo-beta-lactamase domain containing 2)
